Organism: Homo sapiens
Source: Harmonizome dataset GO Biological Process Annotations
Set type: biological process
Association: gene-biological process associations from curated gene annotations
Measurement: association by literature curation

Genes (24):
- XCL1 (X-C motif chemokine ligand 1)
- TIGIT (T cell immunoreceptor with Ig and ITIM domains)
- PRKCZ (protein kinase C zeta)
- CD46 (CD46 molecule)
- HSPD1 (heat shock protein family D (Hsp60) member 1)
- TLR2 (toll like receptor 2)
- IL21 (interleukin 21)
- TUSC2 (tumor suppressor 2, mitochondrial calcium regulator)
- IL20RB (interleukin 20 receptor subunit beta)
- SASH3 (SAM and SH3 domain containing 3)
- PYCARD (PYD and CARD domain containing)
- CD83 (CD83 molecule)
- CD274 (CD274 molecule)
- TNFSF4 (TNF superfamily member 4)
- CD34 (CD34 molecule)
- IL23A (interleukin 23 subunit alpha)
- IL12B (interleukin 12B)
- BCL3 (BCL3 transcription coactivator)
- IL4 (interleukin 4)
- IRF4 (interferon regulatory factor 4)
- NOD2 (nucleotide binding oligomerization domain containing 2)
- TLR9 (toll like receptor 9)
- TLR4 (toll like receptor 4)
- FCER1G (Fc epsilon receptor Ig)

Gene set: positive regulation of interleukin-10 production
Any process that activates or increases the frequency, rate, or extent of interleukin-10 production. (Gene Ontology, GO_0032733)
Link: http://amigo.geneontology.org/amigo/term/GO:0032733
